Organism: Caenorhabditis elegans
Source: WormEnrichr library GO Biological Process GeneRIF
Set type: genes linked to the term through PubMed papers that mention both

Genes (37):
blmp-1, cec-4, ceh-22, daf-7, damt-1, dot-1.1, fcd-2, fncm-1, helq-1, hpl-2, htas-1, htz-1, ire-1, jmjd-1.1, jmjd-3.1, jmjd-5, let-418, lin-40, met-2, morc-1, mys-1, nmad-1, nurf-1, prmt-5, rad-51,
rbr-2, rfs-1, rtel-1, sams-1, set-1, set-2, spr-5, tra-1, utx-1, wdr-5.1, wsp-1, zfp-1

Set: histone methylation (GO:0016571)
